Gene set: septin cytoskeleton organization (GO:0032185)
Species: Saccharomyces cerevisiae
Database: YeastEnrichr library GO Biological Process 2018
Set type: genes annotated to a Gene Ontology biological process

Genes (12):
RGA2 CDC42 BUD4 SYP1 PCL2 GIC1 CLA4 CDC24 RGA1 BEM3 GIC2 PCL1
